# LEUTX (leucine twenty homeobox)

Organism: Homo sapiens
Source: ChEA3 tissue library, other lower GI
Content: genes co-expressed with the factor in samples of this tissue

Co-expressed genes (300):
PRAMEF2, IGFL1, CTD-2127O16.2, GJA8, MAGEC2, HOXC13, RP11-432M8.17, FLG, SUMO2P1, TRIM49, TRIM49C, CRIPTOP7, MAGEC1, CLDN16, RP11-432M8.11, MRPL45P1, SSX1, LRRN4, CT47A7, WFDC9, TRIM49D1, KRT75, RP11-688H10.1, TRIM53AP, OR2T3,
AC009237.17, AC009238.7, FOXR2, SOSTDC1, MRGPRX1, CTC-459F4.7, CDH6, TRIM53CP, TRIM43, RP1-253B10.1, TRIM53BP, PRAMEF27, PRAMEF5, TRBV5-7, RP11-554D14.4, MARK2P5, AC093698.4, RP4-789D17.4, KRT6A, RP11-529A4.4, IGFL1P1, RP11-366M4.19, RP11-548K12.4, SPOCK2, RP11-554D14.3,
TRBV7-4, CTC-432M15.3, MAGEA11, SSX2, RP11-322L17.1, EYA4, PRAMEF34P, TRIM51BP, LONRF2P1, SOD2P1, BCRP9, RP11-321E2.8, AP000705.6, AC002075.3, OR2T2, RP4-775C13.3, MRPL49P2, OR13K1P, CARS1P2, MAGEA12, AC005758.1, TRBV5-8, PDSS1P2, MBD3L2, RP11-811I15.1,
RP11-447G11.1, MYL7, AC009237.16, RP11-415I12.2, TAF9P3, FKBP1AP2, RP11-807H22.6, UPK3B, GTF3AP2, GYG1P2, RP11-432M8.9, AMBN, PRAMEF12, H2AC9P, ABLIM1, HMGN1P17, UBTFL3, RP11-698E18.1, KRTAP19-7, PRPF19P1, RARRES2P8, RP11-478L17.1, SSU72L1, RP11-25D10.2, TRBV5-4,
RP11-321E2.13, RP11-548B3.3, RP11-134E15.1, H2BW1, OR7E19P, SSU72L4, MBD3L3, AC254944.1, SBK2, MTND2P23, RP11-432M8.8, WNT10A, KLK5, OR2T11, OR5AW1P, FSCB, TRBV7-7, KRT80, AC009238.8, CTB-161J7.2, TRBV17, FAT2, DHFRP1, RP1-179P9.3, RP11-69L16.6,
PRDM13, SNRPD2P2, CLDN1, PRAMEF8, AC104389.32, GNG5B, SLC48A1, SLC6A15, GRIN2B, SSU72L6, PDCL2, RP11-466C23.5, TRBV12-2, TENT5D, TARDBPP1, RP11-167P23.4, CTD-2535P7.2, PRAMEF4, RP11-1079J22.1, RP11-1324A7.2, RP11-476J6.1, RP11-702C7.2, RGS7, RP11-286B5.1, RP11-554D14.5,
AC090774.2, RP11-12D5.3, RP11-419C19.1, RP11-9G10.1, GPR45, NDUFB4P9, TBX20, AKAP8P1, RP4-663N10.2, HIGD1AP15, EPHA7, RP11-547M24.1, MBD3L4, SELENOV, RP11-560I19.2, SLC7A5, RP11-252I13.1, RP11-746M1.2, NKX2-4, RP11-123C21.1, SSX2B, OVOL3, SLC38A8, ACTN4, RP11-548K12.10,
ALPK2, WFDC10A, CTC-534B23.1, OR51M1, AC000362.1, TRBV12-5, PPP4R3C, OR2G6, RP11-188I24.1, TEX36, MAGEA3, WFDC13, ZNF619P1, FGF18, TRBV12-1, GAL3ST3, AC006262.11, OR51B8P, HMGN3P1, OR2T34, SCGB1C2, RP11-735A19.2, CALHM4, ANKRD1, RP11-536C10.26,
EMX1, EPCIP, GRID2, CDH2, RPL31P61, CPNE4, PLK2, AC079741.2, RP5-1158E12.2, OR11N1P, OR2W3, OR10A3, ZIC2, RP11-1113L8.6, LGALS14, VIT, RNASEH1P2, VN1R28P, PRAMEF7, YWHAEP1, COL11A1, LL0XNC01-138C3.2, HMGA1P7, RP11-50D9.4, RASSF8,
RDH8, ST13P14, ZIC5, RP11-321E2.10, RP11-680E19.2, AC021876.4, RPSAP44, TRIM43B, RP5-862P8.3, ZFP64P1, PODXL, BP-2171C21.5, SIGLEC30P, TRIM48, PIGCP2, PRAMEF14, CES5AP1, OR2T32P, ZIC4, CTD-2311B13.10, RP11-561N12.2, CPA4, AC004006.2, PCDHGC4, AC009517.2,
YBX1, CTD-2515C13.1, SNRPBP1, UCHL1, ZIC1, TRBV7-8, YPEL5P1, CSE1L, SERPINB12, APLP1, KLF18, RP11-480D4.4, ATP6V1E1P1, RP11-731C17.1, DLX4, C13orf42, ABCA4, NMU, RP11-305F5.2, PSMC1P4, TENM2, RP11-520B13.8, LSM12P1, USP17L13, RP5-1163L11.2,
CRLS1, UQCRBP2, CDK15, RPL12P29, RP11-689E3.2, PCDHAC2, TAS2R40, OR5P1P, RPS15AP18, CAPNS1, POM121L2, RP11-198M15.1, ERBB4, RP11-241F15.5, MAGEA6, CSRNP3, RP1-186E20.1, RP11-351I24.3, RP11-548K12.3, OR1F1, DPRXP1, PCDHA12, ATP6V0E1P3, TRIM49B, RP11-592P9.3
